Signature: Leukemia_Gonzalez05_25genes
Species: Homo sapiens
Database: GeneSigDB
Description: Table 2. Expression levels in the free-floating spheres of the genes more highly expressed in HTM cells a Genes more highly expressed in cultured HTM cells. b Raw signal value in arrays hybridised with RNA from free-floating spheres. c Expression rank in free-floating spheres.
Tissue: Leukemia
Study organism: Human
Platform: affy_U133Plus2
Source paper: PMID 16310191, Table21

Genes (19):
ACTB, ACTG1, ANXA2, ARAF, B2M, CHI3L1, CLU, EEF1A1, ENO1, FTH1, FTL, IFITM1, IFITM3, LGALS1, MYL6, RACK1, TMSB10, UBC, VIM
